GO term: O-phosphoseryl-tRNA(Sec) selenium transferase activity
Species: Xenopus laevis
Database: Gene Ontology annotations
Description: Catalysis of the reaction: O-phospho-L-seryl-tRNA(Sec) + selenophosphate + H2O = L-selenocysteinyl-tRNA(Sec) + 2 phosphate.
Identifier: GO:0098621
Synonyms: O-phospho-L-seryl-tRNA(Sec):L-selenocysteinyl-tRNA synthase; O-phosphoseryl-tRNA:selenocysteinyl-tRNA synthase; phosphoseryl-selenocysteinyl-tRNA selenium transferase activity; SepSecS
Parent terms: is a selenotransferase activity; is a catalytic activity, acting on a tRNA
Aspect: molecular function
Evidence codes: IEA electronic annotation

Genes annotated directly (1):
- sepsecs.L (Sep (O-phosphoserine) tRNA:Sec (selenocysteine) tRNA synthase L homeolog): enables, IEA
